Organism: Homo sapiens
Source: Harmonizome dataset GO Biological Process Annotations 2025
Set type: biological process
Association: gene-biological process associations from curated gene annotations
Measurement: association by literature curation

Genes (16):
AMDHD2 CHST1 CHST2 CHST3 CHST4 CHST5 CHST6 CHST7 EXTL2 GNPDA1 GNPDA2 LARGE1 MOGAT3 NAGK OGA RENBP

Gene list: N-acetylglucosamine metabolic process
The chemical reactions and pathways involving N-acetylglucosamine. The D isomer is a common structural unit of glycoproteins in plants, bacteria and animals; it is often the terminal sugar of an oligosaccharide group of a glycoprotein. (Gene Ontology, GO_0006044)
Link: http://amigo.geneontology.org/amigo/term/GO:0006044
